Organism: Homo sapiens
Source: Enrichr library CellMarker Augmented 2021
Set type: marker genes of a cell type
Resource: http://biocc.hrbmu.edu.cn/CellMarker/

Genes (99):
TRDC CD28 SLAMF1 GBP5 NCR3 IL2RB GZMB TRAV12-3 LAX1 GNLY TRBV7-9 TRAV13-2 SH2D1A TRBC1 CD2 TRBV29-1 P2RY10 TRBV6-5 SIT1 TRBV7-8 TRAV2 ZAP70 SIRPG CD3G TIGIT
TRAV8-3 TRAF3IP3 IGHV1OR15-1 CD40LG CD48 ZNF831 TRAV17 LCK TRAV12-1 TRBV6-2 TBX21 TRBV5-6 TRAV3 TRBV27 CD8B TRAV8-2 TRAV4 TRBV2 CLEC2D TRAV26-1 CTLA4 TRAV29DV5 SLAMF6 TRAC TRBV3-1
TRAV13-1 TRBV6-1 TRBV5-4 TRDV1 GPR174 SKAP1 TRAV20 CD96 THEMIS GZMH GZMK KLRB1 BTLA TRBV19 TRBV4-1 LY9 FASLG ICOS TRAV8-6 TRAV9-2 TRAV14DV4 SELL TRAT1 CD6 TRBV18
TRBV9 PYHIN1 PRF1 TRBV5-1 ITK TRAV19 TRAV12-2 CD3E SCML4 TRBV20-1 CXCR3 IFNG UBASH3A TRBV7-2 GZMA GPR171 TRGV10 TRAV21 CD5 CD247 IKZF3 CD3D FCRL3 CYTIP

Set: CD8+ T cell:Lymphoid Tissue
